Organism: Caenorhabditis elegans
Source: Gene Ontology annotations
Aspect: biological process
Evidence codes: IBA biological aspect of ancestor; IEA electronic annotation; IGI genetic interaction; IMP mutant phenotype

Genes annotated directly (5):
- lin-29 (C2H2-type domain-containing protein;Zinc finger transcription factor lin-29): involved in, IMP PMID:11114514
- sel-10 (F-box/WD repeat-containing protein sel-10): involved in, IGI with glp-1 PMID:8293978; IGI with lin-12 PMID:8293978
- sel-11 (E3 ubiquitin-protein ligase hrd-1): involved in, IGI with glp-1 PMID:8293978; IGI with lin-12 PMID:8293978
- sel-9 (Suppressor/enhancer of lin-12 protein 9): involved in, IGI with glp-1 PMID:8293978; IGI with lin-12 PMID:8293978
- Y46G5A.29 (uncharacterized protein): involved in, IEA

Genes annotated directly: involved in, IBA (5):
lgl-1, F10D7.5, gly-11, gly-8, gldi-1

Further genes annotated to more specific terms (25):
bre-4 bre-5 C02B10.3 C02F5.13 C41D11.9 dos-1 dos-3 ego-2 gakh-1 hda-1 hecd-1 lin-12 mdt-29 mrpl-4 osm-11 osm-7 sao-1 sel-1 sel-12 sel-2 sel-5 sel-7 tsp-21 vav-1 Y66D12A.21

GO term: regulation of Notch signaling pathway
Any process that modulates the frequency, rate or extent of the Notch signaling pathway.
Identifier: GO:0008593
Synonyms: regulation of N signaling pathway; regulation of N signalling pathway; regulation of Notch signalling pathway
Parent terms: is a regulation of signal transduction
Regulates: regulates Notch signaling pathway
Child terms with annotated genes: negative regulation of Notch signaling pathway (9); positive regulation of Notch signaling pathway (18)
